4-aminobenzoate biosynthetic process
Escherichia coli K-12, Gene Ontology annotations

The chemical reactions and pathways resulting in the formation of 4-aminobenzoate, an intermediate in the synthesis of folic acid, a compound which some organisms, e.g. prokaryotes, eukaryotic microbes, and plants, can synthesize de novo. Others, notably mammals, cannot. In yeast, it is present as a factor in the B complex of vitamins.

Identifier: GO:0008153
Synonyms: 4-aminobenzoic acid biosynthesis; 4-aminobenzoic acid biosynthetic process; p-aminobenzoic acid biosynthesis; p-aminobenzoic acid biosynthetic process; PABA biosynthesis; PABA biosynthetic process
Parent terms: is a amino acid biosynthetic process; is a aromatic amino acid biosynthetic process; is a benzene-containing compound metabolic process; is a monocarboxylic acid biosynthetic process
Aspect: biological process
Evidence codes: IBA biological aspect of ancestor; IMP mutant phenotype

Genes annotated directly (3):
- pabC (aminodeoxychorismate lyase): acts upstream of or within, IMP PMID:1644759 | involved in, IBA
- pabA (aminodeoxychorismate synthase subunit 2): acts upstream of or within, IMP PMID:5337773
- pabB (aminodeoxychorismate synthase subunit 1): acts upstream of or within, IMP PMID:5337773
